Phenotype: air sac primordium
Species: Drosophila melanogaster
Database: FlyBase phenotype annotations (phenotypic class, or the anatomical structure affected)
Description: Primordium of an air sac (a large, air filled sac of the adult tracheal system).
Identifier: FBbt:00007477
Parent terms: is a primordium
Child terms with annotated genes: dorsal air sac primordium (59); air sac imaginal tracheoblast (2)

Genes whose perturbation gives this phenotype (1):
- disp (dispatched): disp<S037707> (larval stage) PMID:33028613

Further genes annotated to more specific terms (59):
2L0948, 2L1540, 2L1561, 2L1682, 2L1683, 2L1685, 2L1710, 2L1738, 2L1748, 2L1794, 2L1809, 2L2366, 2L2436, 2L2468, 2L2475, 2L2615, 2L2653, 2L2677, 2L2686, 2L2718, 2L2775, 2L2798, 2L2828, 2L2834, 2L2845,
2L2853, 2L2870, 2L2921, 2L2938, 2L2983, 2L2985, 2L3011, 2L3064, 2L3073, 2L3081, 2L3179, 2L3186, 2L3189, 2L3194, 2L3267, 2L3298, 2L3328, 2L883, bnl, btl, cnk, drk, Egfr, ksr, Mhc,
Mmp2, pnt, Ras85D, RasGAP1, Shc, Sos, Stam, stumps, sty
